Set: adenyl nucleotide binding
Species: Homo sapiens
Database: Harmonizome dataset GO Molecular Function Annotations 2015
Description: Interacting selectively and non-covalently with adenyl nucleotides, any compound consisting of adenosine esterified with (ortho)phosphate. (Gene Ontology, GO_0030554)
Link: http://amigo.geneontology.org/amigo/term/GO:0030554
Set type: molecular function

Genes (1462):
UBE2O, EGFR, UBA7, UBE2Q1, PFKL, ADCY10, SIK3, FCSK, MAP4K3, TP53, NOD2, KCNJ10, MAP3K3, FRK, HCN3, PHKG2, MAST1, ATP6V1B1, RFC2, ZAP70, ACSF3, MYLK2, MYO7B, PRKAG3, MYH6,
GATC, ADCY7, KIF9, ADCY3, ACSM5, ABCB9, MYO3A, ACLY, ANKK1, MSH6, AURKA, CAMKV, UBE2S, CLPB, CHST15, NOLC1, CLCN3, FIGNL1, CNGA4, DDX17, GRK3, ABCC6, MAPK11, KIF16B, SCYL3,
ZNG1B, RHOBTB3, DHX15, FANCM, PTK6, DGKH, IP6K2, TRNT1, MVD, ENTPD8, ORC5, TRPM4, GTF2F2, RPS6KA2, DRC11, RIGI, MAT2A, DDR2, FICD, UBE2G2, ACSL6, PIK3C2G, ULK1, ACSM2A, ULK2,
BMP2K, CDKL5, PIK3CD, UBE2A, TAP1, BUB1, CDKL1, SBK3, ABCB7, PMS2, TTBK1, ETNK1, UBE2E1, PNKP, XRCC5, ASNS, CHKA, HFM1, TUT1, DDX60L, LIG3, GSK3B, AARS2, DHX29, RPS6KA5,
UBE2J2, NEK9, BBS10, MATK, MCCC2, IP6K3, TK1, NMNAT1, TXK, TAOK3, HIPK3, PSKH1, P2RX1, FLAD1, CARS1, KIF2B, KIF4B, CDK20, PIK3CA, HSPA6, BLK, PDE3A, NEK2, DYRK2, AK1,
PRKCB, ATP11B, SMARCA1, MCCC1, MAP3K12, ABL2, COASY, AGK, IDNK, DDX50, PIP4K2B, NPTN, MARK4, RAD54L, TNK1, MYH3, STK26, PANK3, ERCC2, MLKL, CAMK1, HLCS, ADCY8, DNAH9, CDC34,
UCK1, BAZ1B, GALK2, HSPA4, UBA6, NME8, POPDC1, PGS1, KIF15, IRAK3, KIF18B, LONP2, MAP3K11, ATP1A2, MYH10, KIF17, DDX52, AAK1, DYNC1H1, ATP8A2, ATP13A1, CDC6, RBKS, STARD9, GAL3ST3,
SEPHS2, NAT10, SLK, PSKH2, MAP3K21, MYO5A, PANK1, NRK, LIMK1, LANCL2, CLP1, PRKCZ, IRAK4, PIK3CB, HUNK, KTI12, GART, AACS, NWD1, UBA2, HSPA13, PSMC2, HSP90B1, NLRP1, STYK1,
ABCA6, GLUD1, INSR, MCM5, MAP3K9, MAP3K19, RIMKLA, CKB, ATP4A, GRPEL2, CYB5R3, CNGB1, TBK1, ROR1, ATAD3A, RAD51C, KIF1A, PIP5K1A, EIF4A3, NLRC3, PFKFB2, DSTYK, TPK1, STK17A, CKM,
GK, TK2, HSPA2, SNRNP200, DHX35, FASTK, DDX43, TOR4A, BMPR1B, DNAH7, ATP8A1, RYK, WNK2, STK33, NME7, GK5, STK24, NEK10, SEPHS1, PRKAA2, ACACB, NLK, UBE2H, CSNK2A1, KCNJ1,
KIFC3, CSNK2A3, NDUFA13, CLK3, STRADB, AURKC, TEX14, DYNC1LI1, KCNJ8, ADCY5, ADK, TTK, TAF1, MAP2K6, ADCY1, CNBD2, IP6K1, SYN3, HSPH1, STK17B, TRPM7, STK16, ABL1, MYH4, UBE2K,
MASTL, NAIP, VRK1, KIF14, G3BP1, IARS1, UBE2N, SPHK2, TOP2B, RARS2, DGKK, CHD7, ILK, PDE2A, LIMK2, IDH3G, ROS1, CHEK2, ABCC3, APAF1, CSF1R, LRRK1, MKKS, ITPK1, HCN4,
PIK3C2B, NLRP6, CARNS1, ACSL1, XYLB, BMS1, DDX25, PAPSS1, UBE2I, GUK1, ATR, AASDH, PRKCD, DNAH14, PDXK, TAP2, NLRP8, DDX55, RFC1, AK7, EPHA7, GLUD2, TRIB1, JAK1, DYRK1A,
DCK, SPHK1, RTCB, FYN, CSNK2A2, PIP5K1C, XRCC2, NUAK1, MAPK8, MAP2K5, HLTF, ATP13A5, PTPA, MYO1E, UBE2F, ABCD2, YTHDC2, ATP2B3, SMARCA2, PAK4, DDX39B, NME6, KIF2C, ACTR8, ULK3,
DGKB, ZNG1E, HSPA12B, RAF1, MAPKAPK3, ACTC1, OAS1, ACTBL2, SNRK, RAPGEF4, ATRX, DNAH1, KALRN, INO80, NEK3, DDX56, PTK7, AHCY, ABCD4, LRRK2, LIG1, ACSF2, DHX37, ATP10D, SMC2,
NTPCR, ABCD3, STK4, PALM3, MAPK6, UHMK1, ACSBG2, ATP1A3, NUBPL, MYO5B, RPS6KB2, TNIK, EPHB2, NME3, TDRD12, ABCF2, KSR2, MAP4K2, NOL9, PRKACB, SMARCAL1, MAP3K14, ALPK2, PAPOLB, EIF4A1,
AKT1, DYRK4, ABCA9, ACSS2, CDK4, PCCA, BRIP1, ACSS1, MAP3K20, BUB1B, UBE2J1, LYN, IRAK1, MAPK12, EIF2B2, RIMKLB, FGFR2, CDK3, ARAF, ATP2B2, ITPKA, MAP4K4, PRKAR1A, STK10, ENTPD2,
PDE10A, ATAD2B, ABCD1, TTN, ATAD5, MYO1B, RRM1, PRKACG, MLH3, INSRR, EPHA2, ALK, HCN1, P2RX3, ROR2, TSSK4, MAPKAPK5, TLK1, TARS2, ERBB2, HELZ2, MAP2K3, TARS1, HSPD1, MYH1,
ABCA3, GSK3A, CCT5, DDX5, DDX46, NAGK, RAPGEF2, ASS1, ABCB10, CDK5, MCM4, RAD17, TLK2, GLUL, MYH13, RFK, FARSA, CCT6A, MCM2, SHPK, EHD1, PIK3R4, OAS2, SMC1B, PIM1,
ATP1A1, STKLD1, TDRD9, EPHB4, NEK4, SLC27A5, DHX34, LMTK3, CHTF18, CAMKK2, ATP10A, CCT6B, FBH1, WARS2, UBE2R2, WARS1, CDK11A, CLCN7, AK5, P2RY4, GMPS, GNE, OAS3, PAN3, TRPV1,
GARS1, HSPA5, WRN, KIT, UBE2E2, RAD51B, PDE4D, DDX1, MERTK, ACTB, PIK3C2A, CAMK2A, CLK4, KCNJ11, PEX6, ACSM2B, IRAK2, MAP3K8, ERBB3, NTRK1, CDC42BPG, AK3, DCLK1, GRK6, VCP,
DARS1, NIM1K, MAP2K7, NLRP14, KIF23, NRBP2, PRKD2, BLM, CHD5, TRANK1, RUVBL1, COQ8A, THRAP3, KIF20B, YME1L1, SPO11, MYO1C, LONP1, KARS1, FIGNL2, PAK3, DDX49, TSSK6, ATP11C, NEK7,
CDK2, MYO1G, FARSB, PSMC1, CSNK1A1L, DGKE, SMG1, CLK1, TRIT1, PLK2, ENTPD3, CACNA1B, KIF22, IGF1R, BTK, CHST12, ABCE1, MYO15A, UBE2M, HARS1, KIF1B, VARS2, CHD4, CDK14, GET3,
RECQL, MYO7A, SRR, ATP8B3, ENPP1, TSSK1B, AKT2, DYRK1B, NPR1, MOV10, CDK13, STK35, RIPK3, HK2, RIOK2, CFTR, ABCB5, EIF2AK4, NLRP7, ERCC6L2, ATP7A, FES, NUAK2, MSH4, PMVK,
PAK6, TIE1, GATB, ATP7B, MELK, UBE2Q2, CIT, KIF13A, GUCY2D, STK32C, SPEG, LMTK2, CSNK1G1, TWNK, EIF2AK3, CDK8, HK3, NLRP4, DDX39A, HSPE1, CDK1, ATP2A3, KIF11, ATP13A3, ATP5F1D,
ATP2C2, GUCY2F, KIF5B, DNAJA4, DNAH2, ACTR1A, ACTR3C, SGK2, MAPKAPK2, PRPS2, HIPK2, AARS1, ATAD2, SUCLA2, STING1, CAMK1G, TARS3, MAT1A, SLFN5, KIF21A, HELLS, FARS2, PRKCH, MLH1, HSPA12A,
SMARCAD1, MYH14, XRCC3, DNA2, ETNK2, MARK2, ROCK2, LRGUK, NOD1, P2RX4, CPS1, HSPA1L, CHD8, CHD9, FGFR3, UBE2Z, ATP5F1B, SYK, ACTG2, LIG4, SMC1A, BCS1L, DGKZ, SRPK1, UBE2D4,
DDX27, CAMK4, ATP12A, DGKQ, RTCA, LTK, HARS2, DDX19B, MYO1A, MYO16, PXK, STK31, GRK7, KATNAL2, STK39, SBK2, CDK10, SYN1, DNAH5, KIFC2, NARS1, NVL, KIF20A, KIF24, DNAH11,
PBK, EIF2AK2, ABCF3, SLC27A2, TEP1, CDK15, MYLK4, PSMC3, GLYCTK, DNAH8, STK32A, PPIP5K1, SUPV3L1, MOK, ACVR1, ACVR2B, IARS2, CSNK1A1, NLRP12, ACVR1C, WNK3, ATP2A1, MAPK1, CCT7, PFKP,
PRKD1, JAK2, IKBKB, SHPRH, FGR, UCK2, STK25, PRKAR1B, DDX54, MST1R, SMC6, TRMU, TESK2, NLRX1, TAOK2, CENPE, WHR1, PDE4B, PNCK, ABCA13, MYH15, TTL, PAPOLA, MTPAP, ACTR3,
DDX20, DDX10, MYO3B, ATP9A, GCLC, AK2, CAD, DAPK1, LATS1, PRKACA, KIF12, KIFC1, MAP3K2, ABCC12, DDX11, HSPE1-MOB4, DDX23, PAK1, NLRP11, RFC4, MYH7B, ATP6V1A, STK40, KIF18A, CDKL3,
PRKCG, OBSCN, MYLK3, ITK, PRAG1, P2RY1, CCT8L2, PRKCE, CDC7, MAK, PIK3CG, PKDCC, MET, SCYL1, HSP90AB1, MUSK, KHK, MAP2K4, TBCK, HK1, MAP3K1, CDKL4, PAPOLG, PIP4K2C, MAPK10,
NME4, EPHA1, KIF13B, ASCC3, MMAB, PCCB, CLCN4, DDX3X, PTK2B, CAMK2G, NDUFA10, BMX, ABCA5, PLK3, FER, PDK2, KIF7, FBP1, MTHFD1L, MAP3K13, DCLK3, TOR2A, PDIK1L, ADCY2, EPHA3,
UBE2E3, CDK6, SRMS, AURKB, TOR1A, SCN8A, CILK1, CDK19, CDK17, MAP4K1, NEK5, GSS, MCM6, HKDC1, LARS1, WEE2, BMPR2, TRIB3, ORC4, DPH6, MTOR, TP53RK, PFKFB1, AK8, ALPK1,
MAST4, CSNK1G2, YARS2, PKMYT1, DHX16, BCKDK, UCKL1, MCM8, GRK5, ATP6AP1, ERCC3, SLFN12L, ACSL5, HCK, ABCG4, LCK, NTRK3, ABCB6, DMPK, DNAJA3, OASL, DMC1, SLFN11, TOP2A, PLK5,
NLRP5, NADSYN1, TTBK2, BMPR1A, FGFR4, ATP8B1, EPRS1, NLRP2, DHX33, WNK4, ITM2C, PFKM, PIP5K1B, IKBKE, TNK2, CCT2, TCP1, ERBB4, MDN1, PEBP1, UPF1, NADK2, QRSL1, RPS6KC1, PRKG2,
PRKX, BRSK2, RAD54L2, KIF4A, MYO9A, PAPSS2, TOR1B, EHD3, ATP6V1B2, CCT8, PIP4K2A, ATP5F1A, TEK, ERN1, STK11, FDXACB1, MARS2, PPIP5K2, PAK5, PDS5B, SLFN13, MYH11, RUNX1, PI4K2B, ABCB1,
ATP2B4, YARS1, EIF2AK1, PRKAA1, IGHMBP2, HSPA4L, CLK2, MYH2, ACTR3B, PRKCA, MYO18A, ACTG1, ATP13A4, ACVR2A, HELB, ATP13A2, P2RX5, DDX41, MAPK4, CAMK1D, MYO1F, MSH2, CHD1L, MKI67, HELQ,
DARS2, AFG3L2, DYRK3, STK32B, UBA3, NADK, RUNX2, MYO6, DALRD3, PFKFB4, GRK2, PIM2, PNPLA8, MAPK9, SBK1, DHX30, ABCB11, NLRP3, ZNG1C, DDX42, RENBP, RPS6KA3, PC, MAGI3, ITPKC,
ZNG1A, FGFR1, PRKD3, RIPK1, KIF19, ATAD1, CDC42BPB, PI4KA, KIF25, RIOK3, MYLK, PRKAG2, PINK1, SRPK2, ATM, SRXN1, PDE4A, PSMC4, DHX58, ACSBG1, CSK, KIF26B, RPS6KA4, OPLAH, DDX60,
YES1, MAP4K5, SMARCA4, HS3ST5, ITM2B, NEK6, RET, GAK, CSNK1G3, TYK2, RAD51D, CCT4, ABCC4, CNGA2, POLQ, HYOU1, DICER1, UBE2U, CKMT2, CTPS1, RFC5, BBS12, STK38L, TKFC, RIPK2,
DDX6, DQX1, PIF1, EIF4A2, RARS1, PDK3, TRIO, MINK1, IDE, DDX4, ATP1A4, ABCC5, STK38, ABCA10, PSMC6, TAOK1, APRT, P2RX7, DGKI, UBE2T, RAD50, BRSK1, THG1L, GUCY2C, NLRC4,
VPS4A, ACACA, NEK8, MAP3K4, SMC4, BCR, CHEK1, ABCA1, NRBP1, ALPK3, DGKA, HSPA8, VRK2, MCM9, SMC5, RAD54B, DAPK2, NME9, ACSL4, MSH5, ATAD3B, AK6, EARS2, WNK1, MAP3K15,
ATP9B, NSF, MYO19, NLRP13, PFAS, RP2, CHD6, ROCK1, ULK4, PEX1, PKN1, DHX36, ABCC8, AFG1L, PFN2, VPS4B, PIKFYVE, ATP8B4, MAP3K10, HSPA9, ACTR1B, DNAH3, ADCK2, ACSM6, ACTR2,
UBA5, POPDC2, ABCG8, UBE2W, PANK2, SGK1, SKIC2, GK2, MOV10L1, NUBP1, ACSS3, TSSK2, TENT2, NLRC5, PTK2, DGKD, MAP3K5, KIF2A, CDK9, CLPX, SRC, DTYMK, SLC22A4, ERCC6, ABCA8,
RECQL5, PEAK1, DDX3Y, ERN2, MAP3K6, MYO1D, FLT3, KATNA1, AKT3, IFIH1, PRKDC, RAD51, NEK1, DGKG, HSP90AA1, PGK1, DHX8, ACSM3, PDK1, MCM3, OLA1, FLT4, CHKB, PKM, POMK,
XRCC6, KIF1C, ABCC2, CDK16, KIF3A, KIF6, STK36, NLRP9, SMARCA5, NMRK1, FAM20B, ABCG1, DDX19A, ATP8B2, SPAST, DHX40, CDK11B, TOR3A, DDX51, ATP2C1, DCAKD, MYO18B, CHUK, HSPA14, EP400,
AFG2B, KIF21B, ABCC9, SARS2, GAL3ST4, MAPK15, PANK4, DDX21, IPPK, PKN2, ABCA4, ABCC1, TRPV4, PRKAR2A, DCAF1, AFG2A, DDX28, N4BP2, GRPEL1, NMRK2, GRK4, RPS6KA1, UBE2G1, KATNAL1, OXSR1,
EPHA10, LARS2, CAMKK1, KIF5C, ADCY4, GALK1, ATP10B, MYO5C, ATAD3C, PRKCQ, RNASEL, HASPIN, RAPGEF3, MYH9, PI4KB, MYO10, NUBP2, PLK1, MOS, ABCG2, RECQL4, MOCS3, MIEF1, UBE2D3, CDK12,
CDKL2, ACVRL1, EPHA8, CDK7, ABCA7, GPHN, DDX18, DGUOK, WRNIP1, NAXD, ACVR1B, MAST2, EHD4, PRKG1, TRAP1, ABCG5, CHD3, CCT3, ABCB4, TESK1, HNRNPU, NARS2, TEC, TGFBR1, SCYL2,
RTEL1, AXL, CERK, ACSM4, MAPK13, ERCC6L, FPGS, CIITA, PRKAR2B, PRKAG1, PAK2, MVK, EHD2, PIK3C3, KDR, EPB42, EPHB3, PGK2, STK3, PSMC5, CTPS2, PRPS1L1, ADCK1, DNAH10, MARK3,
DYNC1LI2, MAP2K2, SRCAP, ABCB8, MYO9B, CHD2, TWF1, CAMK2D, MTREX, SETX, CUL9, UBE2D1, ST13, QARS, DYNC2H1, NLRP10, KIAA0232, DNAJA2, SWAP70, MARK1, PRKCI, NME5, WEE1, PRPS1, ORC1,
IPMK, PDPK1, CDC42BPA, PDGFRA, EPHB6, EPHA6, NME1, BTAF1, PHKG1, SUCLG2, DDX53, TWF2, LATS2, DNAJA1, PDK4, ACSM1, RUNX3, ABCA2, MSH3, HCN2, ATP2A2, DDX24, ACTA1, TSSK3, PRP4K,
P2RX2, UBE2L3, SMC3, ALDH18A1, DHX38, RPS6KL1, UBE2QL1, LMTK1, NPR2, NEK11, NMNAT3, CHD1, RUVBL2, PKN3, SLFN14, MTHFD1, ILF2, TPX2, FKBP4, EPHA5, KSR1, VWA8, VRK3, ADCY6, GCK,
ZRANB3, KIF5A, UBA1, DNAH12, PKLR, HIPK4, PASK, PIP5KL1, CMPK1, TGFBR2, STRADA, DDX47, TREX1, PFN1, KIF3B, PI4K2A, JAK3, NMNAT2, H1-7, ABCC11, TRPM6, FLT1, TRIP13, PSTK, DNAH6,
SYN2, FIGN, CLCN5, MAPK14, CGAS, VARS1, DDX31, PYGL, UBE2B, BRAF, RPS6KB1, MAPK3, TTF2, DDX59, SARS1, CARS2, AMHR2, MAST3, PDGFRB, P2RX6, SRPK3, MARS1, NAV2, ADCY9, ACSL3,
DAPK3, CMPK2, MYH7, MKNK2, PAICS, RPS6KA6, SPG7, DDR1, MCM7, SLC22A5, SLFN12, EPHA4, MAP2K1, GRK1, ATP2B1, CASK, SLFNL1, PIM3, AK9, KIF27, TIMM44, ATP11A, PDE11A, DHX9, SIK2,
MAPK7, EPHB1, MKNK1, ENTPD1, CAMK2B, CLCN6, KCNT2, RIOK1, CSNK1D, ME1, MAGI1, UBE2C, TYRO3, SMCHD1, ZNG1F, ABCF1, ABCC10, ITPKB, PMS1, ABCA12, DHX57, MCMDC2, CDK18, MYH8, UBE2D2,
ACOT12, ACTA2, NTRK2, MAP3K7, KIF3C, PFKFB3, DHX32, PLK4, KIF26A, DCLK2, PARS2, HIPK1
